sensory perception of itch
Bos taurus, Gene Ontology annotations

A sensory perception which causes the desire or reflex to scratch.

Identifier: GO:0160025
Synonyms: pruritus
Parent terms: is a sensory perception
Aspect: biological process
Evidence codes: IEA electronic annotation; ISS sequence or structural similarity

Genes annotated directly (1):
- NMB (neuromedin B): involved in, IEA; ISS

Genes annotated directly: involved in, IEA (4):
- CTSS (cathepsin S)
- GNAQ (G protein subunit alpha q)
- PENK (proenkephalin)
- SCN11A (sodium voltage-gated channel alpha subunit 11)
